# U5 snRNP

Organism: Aspergillus nidulans FGSC A4
Source: Gene Ontology annotations
Aspect: cellular component
Evidence codes: IBA biological aspect of ancestor; IEA electronic annotation

A ribonucleoprotein complex that contains small nuclear RNA U5, a heptameric ring of Sm proteins, as well as several proteins that are unique to the U5 snRNP, most of which remain associated with the U5 snRNA both while the U5 snRNP is free or assembled into a series of spliceosomal complexes.

Genes annotated directly: part of, IEA (6):
LSM3, ANIA_09085, LSM4, ANIA_10194, ANIA_10966, ANIA_00767

Genes annotated directly: part of, IBA; IEA (7):
ANIA_02007, ANIA_06735, prp8, ANIA_01802, ANIA_02848, ANIA_01495, ANIA_00328

Genes annotated directly: part of, IBA (4):
ANIA_10758, ANIA_10561, ANIA_00632, ANIA_02105

Identifier: GO:0005682
Synonyms: snRNP U5
Parent terms: is a spliceosomal snRNP complex
